Organism: Homo sapiens
Source: miEAA, GO Annotations mature

microRNAs (1):
hsa-miR-1-3p

microRNA set: ventricular septum morphogenesis (GO:0060412)
